GO term: ABC-type thiosulfate transporter activity
Species: Pseudomonas aeruginosa PAO1
Database: Gene Ontology annotations
Description: Enables the transfer of a solute or solutes from one side of a membrane to the other according to the reaction: ATP + H2O + thiosulfate(out) = ADP + phosphate + thiosulfate(in).
Identifier: GO:0102025
Synonyms: thiosulphate ABC transporter activity
Parent terms: is a thiosulfate transmembrane transporter activity; is a ABC-type transporter activity
Aspect: molecular function
Evidence codes: IEA electronic annotation

Genes annotated directly (1):
- cysA (sulfate.thiosulfate ABC transporter ATP-binding protein CysA): enables, IEA
